# ML008 Analog

Organism: Homo sapiens
Source: Probes & Drugs

Targets (10):
- IMPA1 (inositol monophosphatase 1): biochemical pActivity 8.0
- MAPT (microtubule associated protein tau): biochemical pActivity 4.8
- RAB9A (RAB9A, member RAS oncogene family): biochemical pActivity 5.4
- HPGD (15-hydroxyprostaglandin dehydrogenase): biochemical pActivity 4.6
- NPC1 (NPC intracellular cholesterol transporter 1): biochemical pActivity 5.7
- SMN1 (survival of motor neuron 1, telomeric): biochemical pActivity 5.05
- HSD17B10 (hydroxysteroid 17-beta dehydrogenase 10): biochemical pActivity 4.85
- GAA (alpha glucosidase): biochemical pActivity 4.45
- KDM4E (lysine demethylase 4E): biochemical pActivity 4.5
- ALDH1A1 (aldehyde dehydrogenase 1 family member A1): biochemical pActivity 4.5
